Organism: Mus musculus
Source: ChIP-Atlas target genes
Method: ChIP-seq peaks within 1 kb of the transcription start site, averaged over public experiments; at most 1,000 genes are listed

Genes ranked by mean peak score (1000):
Zyg11a, Gjc1, Cabcoco1, Eno1, Smg5, Icam1, Etfrf1, Dnai7, Klk1, Med23, Micos10, Sdha, Ccdc127, Sh2b1, Esrra, Rpe, Haus1, Atp5f1a, Gde1, Phf5a, Aco2, Kin, Atp5f1c, Fubp3, Arl15,
B4galt5, Mllt6, Trp53inp2, Tex50, Atp5mc3, Trap1, Alkbh7, Ak1, Nadsyn1, Dhcr7, Adgra2, Mtf2, Palld, Spp1, Mtch2, Hemk2, Clybl, Tfrc, Ifitm7, Bmerb1, Nyx, Dner, Slc6a16, Chchd3, Tomm5,
Atg10, Gmnn, Ldhb, Tmem191, Gtpbp4, Nrsn2, Ptprz1, Letmd1, Mib2, Slc15a1, Gpcpd1, U2surp, H2-T13, Spats1, Ogdh, Zfp97, Gm38396, Runx1t1, Lhfpl7, Wdfy3, Mtx2, Fabp3, Slc16a5, Cdk15, Slc25a39,
Abhd17c, Rb1cc1, Tmx2, Med19, Zmat5, Uqcr10, Gtf2ird1, Atp5mj, Tmem177, Brwd1, Triml2, Klhl24, Hacl2, H1f2, Rps8, Etfa, Nr1d2, Mtmr12, Rbm47, Wscd2, Slx4ip, Mkks, Cyp2s1, Slc25a3, Gmfg,
Zfp148, Sdhc, Mpz, Dmc1, Mkrn1, Bmpr1b, Ndufb4, Zfp42, Atp5f1e, Gm3558, Jund, Ephb4, Rdh13, Ppia, Amt, Hlf, Uqcrc1, Calu, Sycp3, Znrf1, Hivep3, Pdk4, Ap5s1, Atp5mg, Wsb2,
Cluh, Slc25a4, Vipas39, Ahsa1, Atp5po, Cnpy1, Mpv17l2, Hspb7, Pgk1, Tmeff1, Impa2, Smim20, Rab21, Cst3, Dsn1, Osr2, Gpi1, Srpra, Foxred1, Asb16, Nudt19, Phf10, Zdhhc18, Atp5pf, Lrriq4,
Lrrc34, Ca2, Rnf125, Chchd1, Tm7sf3, Map1a, Ankrd45, Cox20, Isca1, Zmynd12, Ppcs, Coq7, Cox10, Ly6g6e, Pabpc4, Smg1, Arf1, Cox7c, Upp1, Sh3kbp1, Atp5f1b, Phc1, Galt, Akain1, Rbm14,
Gm21992, Dennd10, Fbxo15, Gabpa, Mreg, Lman2, Cox17, Oplah, Msh6, Rnasel, Atp10d, Sema4b, Nfyc, Stxbp4, Cox11, Ca3, Ccdc194, Ndufaf5, Esf1, Samm50, Nr5a2, Rif1, Pde8a, Slc4a8, Lypla1,
Hcn2, Pdk1, Wnt16, Asap3, Kxd1, Emc4, Cep70, Nmnat3, Ppm1d, Ttc3, Pigp, Stk35, Sox12, Gm3696, Prex1, Prdm14, Spdye4c, Tmem161b, Lactb2, Mcrip2, Ndufaf4, Rnf4, Atxn7l2, Oxnad1, Dph3,
Got2, Grk3, Tesk1, 1700102P08Rik, Cfap20dc, Slc25a1, Glis2, Fimp1, Ryr2, Rsad1, Gm14393, Hagh, Fahd1, Zfp568, Gipc2, Zfpm1, Ndufv2, Enpp4, Tnrc6b, Aldoa, Mrps35, Igfbp2, Mrpl39, Gmcl1, Nmt2,
Mme, Itpka, Cpped1, Cyp2u1, Mrps21, Nsun6, Arl5b, Nipsnap2, Coq5, Acadm, Mob1b, BC028528, Nudt1, Mrm2, Prelid3b, Dnaaf9, Vps13c, Arhgef17, Hspa9, Pla2g4e, Got1, Cox7b, Sgk1, Ndufs8, Nid2,
Slc25a46, Gucy2g, Khdrbs3, Fastkd1, Ttpal, Pmf1, Afg1l, Rrn3, Amacr, Ndufs7, Uqcc6, Acp6, Sumo2, Slc29a2, Ccnt2, Uba2, Phyh, Prmt6, Rerg, Plk2, Zfp768, Gm5165, Tmem11, Kcmf1, Gm3173,
Cerk, Mynn, Cd38, Rsbn1l, Tmem39a, Tbkbp1, Safb2, Safb, Snx29, Sdhb, Pdss1, Pnkd, Aamp, Vwa8, Mrpl12, Mrps15, Cyc1, Clk1, Depdc5, Slc22a5, Mymx, Uqcrb, Ghdc, Retsat, Elmod3,
Ramacl, Spint1, Chrm4, Mtres1, Cpsf4l, Tppp3, Klhl34, Tubb3, Ndufb5, Mrpl47, Ndufa2, Ik, Sfi1, Pex5, Zfp1006, Mrpl42, Myo5a, Abcb8, Cyp4f13, Islr2, H2ax, Mfn1, Ckmt1, Jagn1, Dgka,
Edrf1, Prmt2ip, Atxn2, Eif4h, Nrbf2, Glt28d2, Pcolce, Dhx35, Krt222, Npb, Hectd1, Kpnb1, Mycbp, Ppif, Slc43a1, Fuom, Ndufab1, Tuft1, Tcp11, Cfl2, Acyp2, Ankrd28, Gm51425, Pabir2, Lekr1,
Slc44a1, Tlnrd1, Mesd, Ggnbp2, Elavl3, Trip12, Fbxo36, Cox6c, Stap2, Mpnd, Mylpf, Hrob, Psap, St3gal3, Dnajc27, Dgcr8, Tdp2, Acot13, Irag2, Gm7932, Zfp7, Sirt3, Cisd1, Exoc3, Uspl1,
Schip1, Cryzl2, Stmn1, Cdc45, Tlcd5, Timm8b, Sdhd, Ppp1r12b, Ccne1, Tfdp2, Cplx1, Nfkbid, Kcnb1, Cpt1a, Dhx32, Nqo2, Cfap45, Sh2d4b, Camk2g, Cripto, Fam90a1b, Apoo, Ndufc2, Psmd13, Rsph4a,
Ppp1r10, Mrps18b, Atp5me, Tfpi, Cend1, Dennd2c, Ndufs4, A930018P22Rik, Mpc1, Taar2, Trmt44, Csrnp1, Spg7, Trim34a, Fbxo27, Timm17a, Fzd10, Mcur1, Hinfp, Mageb16, Pgm1, Wdr82, Snx18, Slc25a5, Mrpl4,
Gm9222, H2ac21, Zfp996, Zfp326, Prdm11, Dennd4c, Abhd10, Zfp106, Grn, Kctd1, Nadk, Faah, Pbxip1, Rprd2, Dppa2, Atp2a2, Mpp7, Btbd16, Fastk, Pex2, Ado, Gm27021, Emc8, Cox4i1, Ppp1cb,
Cnih4, Msrb2, Stpg4, Cmpk1, Hsd17b11, Bard1, Abr, Rab35, Dmtn, Asns, Tmco4, Ankrd9, Nap1l4, Pdpr, Polr2m, Atp5mc1, Stk38, Polr3d, Nfx1, Dnajc4, Fkbp2, Serbp1, Mcph1, Gpbp1l1, Rbpj,
Sptbn4, Aifm2, Txndc11, Ndufc1, Idh3a, Map4, LOC114841036, Nrg4, Slc25a12, Slc25a11, Rnf167, AW549877, Rrm1, Cbx7, Vmac, Ndufa11, Atp5mc2, Parp16, Poc1a, Cyrib, Mrps33, Letm1, Clec2d, Noxo1, Gfer,
Ptcd3, Polr1a, Slc4a3, Ubxn8, Gfm1, Slc35e2, Zfp655, Rusc2, Rdh14, Hspa8, Dync2i2, Nod2, Cox7a2l, Abhd11, Timm9, 2700049A03Rik, Osbpl1a, Cox7a2, Chordc1, Irs2, Ddah2, Cdk16, Ublcp1, Slc6a6, Slc2a3,
Entpd5, Cobll1, Nfe2l2, Zfp268, Nlrc3, Cdc14a, Sacm1l, Uck1, Akap19, Dnajc6, Zfp998, Steap3, Kcnn1, Shcbp1l, Kansl3, Tle6, Bbof1, Nectin1, Dhx8, Col20a1, Tmem150a, Dmxl1, Endog, Gpr12, Vps11,
Urgcp, Kif18a, Parvb, Ipo7, Ap1g2, Heg1, Esco2, Cox8a, Nfix, Crk, Ndrg2, Abcg2, Homer3, Swap70, Pyurf, Nr0b1, Fblim1, Pura, Ppp1r16b, Desi2, Atp6v1e1, Cacnb3, Mapk1ip1l, Slc3a2, Ctnnd2,
Slc23a2, Or8g55, Atf1, Lrrc9, Susd6, Slc39a14, H2-M5, Rbpms2, Bnip1, Cltc, Gdap1l1, Fam120a, Zfp36, Zdhhc23, Wbp11, Immt, Tep1, Nyap1, Dnase2a, Prmt8, Cdx1, Maea, Ogdhl, Fem1b, Dyrk1a,
Fam169a, Ss18l2, Zfp644, Ldb1, Coa7, Ndufs3, Kbtbd4, Ccdc68, Necab1, Spin1, Rbm17, Slc1a5, Mthfd2l, Eogt, Qrsl1, Ndufa3, Ndufa12, Rsrp1, Sik3, Pafah1b2, Tatdn1, Ndufb9, Dram2, Cept1, Hnrnpf,
Ptgr2, Hck, Nmnat1, Lzic, Luzp1, Rarb, Srpk2, Zfp3, Suclg1, Shb, Ppfibp2, Ywhag, Bace2, Snta1, Pgap4, Tmem43, Chchd4, Cd320, St6gal1, Arhgap19, Tomm20, Smyd4, Rpa1, Eif2b5, Pkm,
Coprs, Commd5, Whamm, Mansc1, Lpgat1, Acaa2, Zmat4, Smim8, Inip, Tbrg4, Tbc1d32, Sh3tc1, Cacna2d2, Apoc1, Sfrp1, Mef2c, Abi2, Dmbx1, Slc47a1, Elovl6, Gpr139, Sat1, Zfp64, Nsun4, Trmt2b,
Slc16a1, Slk, Cbfa2t2, As3mt, Fmc1, Atg4d, Mag, Acp5, Zbtb47, Zfp142, Bcs1l, Stra8, Acp4, Tmem37, Tmem218, Cmc2, Cenpn, Trpc3, Shroom2, Pim1, Unc50, Coa5, Cox5a, Zfp219, D830030K20Rik,
Sgo1, Yif1b, Slc7a9, Ttf2, Daam1, Uri1, Zfp146, Gapdh, Hspb1, Glrx3, Gm35588, Prr15l, Nanog, Ephx3, Ift46, Pde7a, Vcf1, Cimip3, Fancd2os, Tmem53, Armh1, Cbs, Ssbp2, Sgk3, Mtnap1,
2300009A05Rik, Fbxo44, Cox6b2, Rnf182, Enah, Oxa1l, Hadhb, Hadha, Psmc3ip, Tomm40l, Cox6a1, Tmem201, Gse1, Stub1, Specc1, Smpdl3b, Zbtb43, Phactr3, Cep152, Ca8, Slc25a10, Zic3, Macf1, Bltp2, Ndufs1,
Eef1b2, Bpifb5, 1600014C23Rik, Tnnt3, Atp1b1, Iscu, Zdhhc17, Card19, Shisa5, Zfp266, Gabbr1, Lmbrd1, Samtor, Dok4, Plscr2, Prkaa2, Zfp706, Nxph4, Nipal1, Susd3, Fh1, Trpm7, Tmem143, Syngr4, Klhdc7a,
Tnnt1, Ecsit, Ptp4a2, Snai1, Nhsl3, Uqcrh, Lrrc41, Tmem135, Wdpcp, Mdh1, Shmt1, Ncoa3, Pafah2, Nipa2, Or8u8, Zfp933, Atad3a, Dipk2a, Pag1, Foxn2, Baz1b, Gypa, Csrp2, Ndufb6, Pnma8b,
Afg3l2, Srsf2, Mfsd11, Eif4e1b, Larp4, Ogt, Mpig6b, Tafa4, Ddx39b, Lrrc24, Msantd2, Bcl3, Mapk8, Acads, Naa20, Arfgef2, Epb41, Srxn1, Gm2237, Ivns1abp, Ccdc13, Srgap1, Rtkn, Bola3, Gramd2a,
Ppp5c, Lnpk, Etnk1, Upp2, Asb8, Fam162a, Mix23, Fam149a, Ybx3, Wdsub1, Aptx, Ubac1, Ankrd10, Atp2b2, Cdc42ep4, Id2, Aars2, Clps, Them4, Mbd6, Psmc4, Hmces, Cdc20, Cep85, Lynx1,
Atp6v0c, Uqcrq, Stard5, Gpr162, Ndufs2, Exoc6, Fam193a, Izumo2, Lifr, Lmln, Cwh43, Usp21, Haus4, Rangrf, Vcan, Eps8l2, Tatdn2, Iqgap3, Cox7a1, Zfp617, Gpr3, Chd1l, Pdcl3, Fundc2, Abcb7,
Dedd, Cmtm1, Gprc5a, Cyhr1, Sppl2b, Lsm7, Irx4, Qsox1, Ap1s1, Trp53bp2, Rmnd1, Dcph1, Kank2, Alkbh6, Ehbp1, Kif21b, Tmsb10, Osbpl2, Pitpnm2, Reep3, Tlx2, Rabgef1, Myog, Rbp1, Herc1,
Limk2, Srek1ip1, Cwc27, Idh3b, Eif1ad, Flad1, Orai1, Pm20d1, St6galnac4, Magi1, Crybg2, Hmcn1, Kcns3, Hs6st1, Dusp1, Cavin3, Ackr3, Sspn, Atp5mf, Tab1, Dhps, Rsph3b, Cd180, Abl1, Slc25a28,
Rara, A2m, Ano6, Zfat, Dhrs7, Mbd3, Pglyrp1, Unc5a, Asxl1, Arhgef12, Ist1, Vcl, Gk, Smap2, Tedc2, Ilrun, Arl5a, Mt3, Dnaja3, Ndrg3, Gadd45gip1, Atpaf1, Akap8, Gnpda1, Hexb,
Tmem106b, Trak2, Gm3667, Cdkl3, Crygs, Notch4, Slc6a17, Hrh2, Usp48, Dusp5, Zfp629, Pon3, Fads1, Dhx40, 1700024G13Rik, Sod2, Cox5b, Gm3752, Oasl1, Cycs, Mypop, Txn2, Arih1, Fbh1, Ankrd16

Factor: Esrrb (estrogen related receptor, beta)
